GO term: positive regulation of behavior
Species: Macaca mulatta
Database: Gene Ontology annotations
Description: Any process that activates or increases the frequency, rate or extent of behavior, the internally coordinated responses (actions or inactions) of whole living organisms (individuals or groups) to internal or external stimuli.
Identifier: GO:0048520
Synonyms: up regulation of behavior; up-regulation of behavior; upregulation of behavior
Parent terms: is a regulation of behavior; is a positive regulation of multicellular organismal process
Regulates: positively regulates behavior
Child terms with annotated genes: positive regulation of circadian sleep/wake cycle, wakefulness (1); positive regulation of feeding behavior (5); positive regulation of behavioral fear response (3)
Aspect: biological process
Evidence codes: IEA electronic annotation

Genes annotated directly (1):
- STRA6 (signaling receptor and transporter of retinol STRA6): involved in, IEA

Further genes annotated to more specific terms (9):
AGRP, CFAP20, DRD2, GRP, GRPR, INSL5, NLGN1, NR4A3, OPN3
